Organism: Homo sapiens
Source: Harmonizome dataset Sanger Dependency Map Cancer Cell Line Proteomics
Set type: cell line
Association: gene-cell line associations by differential expression of genes across cell lines
Measurement: protein expression by mass spectrometry

Higher abundance (98):
- ACTR1B (actin related protein 1B)
- AKT1S1 (AKT1 substrate 1)
- ALDH1A1 (aldehyde dehydrogenase 1 family member A1)
- ALPG (alkaline phosphatase, germ cell)
- ATXN2 (ataxin 2)
- BACC1 (BPTF associated chromatin complex component 1)
- CAAP1 (caspase activity and apoptosis inhibitor 1)
- CALB2 (calbindin 2)
- CD46 (CD46 molecule)
- COG8 (component of oligomeric golgi complex 8)
- COX16 (cytochrome c oxidase assembly factor COX16)
- DACH1 (dachshund family transcription factor 1)
- DFFA (DNA fragmentation factor subunit alpha)
- DOHH (deoxyhypusine hydroxylase)
- DR1 (down-regulator of transcription 1)
- DST (dystonin)
- EEA1 (early endosome antigen 1)
- EEFSEC (eukaryotic elongation factor, selenocysteine-tRNA specific)
- EGLN1 (egl-9 family hypoxia inducible factor 1)
- ENY2 (ENY2 transcription and export complex 2 subunit)
- EPHA7 (EPH receptor A7)
- ERCC1 (ERCC excision repair 1, endonuclease non-catalytic subunit)
- FN1 (fibronectin 1)
- GEMIN8 (gem nuclear organelle associated protein 8)
- HAUS7 (HAUS augmin like complex subunit 7)
- HDDC2 (HD domain containing 2)
- HEXIM1 (HEXIM P-TEFb complex subunit 1)
- HSDL1 (hydroxysteroid dehydrogenase like 1)
- HYPK (huntingtin interacting protein K)
- IFIH1 (interferon induced with helicase C domain 1)
- INIP (INTS3 and NABP interacting protein)
- ITGAV (integrin subunit alpha V)
- KHDRBS1 (KH RNA binding domain containing, signal transduction associated 1)
- KIF13B (kinesin family member 13B)
- KITLG (KIT ligand)
- LAMB2 (laminin subunit beta 2)
- LAMTOR5 (late endosomal/lysosomal adaptor, MAPK and MTOR activator 5)
- LEMD3 (LEM domain containing 3)
- LOC105374084
- LOC105375357
- LSM14A (LSM14A mRNA processing body assembly factor)
- MAGEA4 (MAGE family member A4)
- MID1 (midline 1)
- MSRB3 (methionine sulfoxide reductase B3)
- MTAP (methylthioadenosine phosphorylase)
- MTR (5-methyltetrahydrofolate-homocysteine methyltransferase)
- MYL6B (myosin light chain 6B)
- NCR3LG1 (natural killer cell cytotoxicity receptor 3 ligand 1)
- NDUFAB1 (NADH:ubiquinone oxidoreductase subunit AB1)
- NEBL (nebulette)
- NECAB2 (N-terminal EF-hand calcium binding protein 2)
- NPM3 (nucleophosmin/nucleoplasmin 3)
- NUDCD2 (NudC domain containing 2)
- NUP214 (nucleoporin 214)
- NUP62 (nucleoporin 62)
- OR52N2 (olfactory receptor family 52 subfamily N member 2)
- OSBPL10 (oxysterol binding protein like 10)
- OTUD4 (OTU deubiquitinase 4)
- PALM (paralemmin)
- PAPSS1 (3'-phosphoadenosine 5'-phosphosulfate synthase 1)
- PAX6 (paired box 6)
- PCDH9 (protocadherin 9)
- PFDN4 (prefoldin subunit 4)
- PFDN5 (prefoldin subunit 5)
- PHF5A (PHD finger protein 5A)
- PHF6 (PHD finger protein 6)
- PNPLA6 (patatin like domain 6, lysophospholipase)
- POLR2C (RNA polymerase II subunit C)
- POLR2I (RNA polymerase II subunit I)
- PPHLN1 (periphilin 1)
- PRRC2A (proline rich coiled-coil 2A)
- PSMD4 (proteasome 26S subunit ubiquitin receptor, non-ATPase 4)
- PTPRZ1 (protein tyrosine phosphatase receptor type Z1)
- RAD23A (RAD23 nucleotide excision repair protein A)
- RANBP2 (RAN binding protein 2)
- RCCD1 (RCC1 domain containing 1)
- RPLP1 (ribosomal protein lateral stalk subunit P1)
- RPLP2 (ribosomal protein lateral stalk subunit P2)
- RPS27L (ribosomal protein S27 like)
- SEPHS1P7 (selenophosphate synthetase 1 pseudogene 7)
- SF3A1 (splicing factor 3a subunit 1)
- SKP1 (S-phase kinase associated protein 1)
- SLC12A2 (solute carrier family 12 member 2)
- SNAPC4 (small nuclear RNA activating complex polypeptide 4)
- SNCA (synuclein alpha)
- SPAST (spastin)
- SUMO1 (small ubiquitin like modifier 1)
- TAF8 (TATA-box binding protein associated factor 8)
- TMEM184C (transmembrane protein 184C)
- TPR (translocated promoter region, nuclear basket protein)
- TRAPPC3 (trafficking protein particle complex subunit 3)
- TTC38 (tetratricopeptide repeat domain 38)
- TUBB2A (tubulin beta 2A class IIa)
- TUBB2B (tubulin beta 2B class IIb)
- WWC1 (WW and C2 domain containing 1)
- ZC3H15 (zinc finger CCCH-type containing 15)
- ZC3H6 (zinc finger CCCH-type containing 6)
- ZNF608 (zinc finger protein 608)

Lower abundance (100):
ABCB7, ACAD9, AEBP2, AGO1, AGO2, ANKH, AP3B2, APOOL, ARL6IP1, ASCC3, ATP2C1, AURKAIP1, BAG5, BIRC5, BRD2, CAST, CDC42, CDC42EP4, CDH26, CENPB, CIB1, CXCR4, DDX24, DKC1, ELP2,
ERVK-5, FAM114A1, FAM184B, FLNC, FNBP1L, FRMD8, GNB1L, GPT2, GTPBP6, HPCAL1, ID3, IMPA2, INO80B, INTS5, IVD, IVL, KIAA2013, KIFBP, LAMB1, LIMA1, MAP4K5, METTL2B, METTL5, MLEC, MON2,
MRPS10, MTF2, MTX2, MYOF, NAPRT, NBAS, NSUN5, NT5DC3, NVL, PLS3, POLR1A, PPOX, PREX1, PRPF40A, PWP2, PXK, QRSL1, RAB13, RAB21, RAB3IP, RABGAP1L, RHOG, RMDN3, RNPS1, RPS24,
S100A10, SAMM50, SCAND3, SCPEP1, SDHAF2, SLC17A5, SLC25A3, SNRNP40, SRD5A3, STOM, STT3A, TAGLN2, TBC1D17, TFAP4, TMEM120A, TMSB4X, TRMT10C, TYSND1, UBE2G1, UTP23, UTP4, WDR26, XAB2, ZNF671, ZNRF2

Set: HuTu-80
cell line derived from Other Solid Cancers Tumour (Cell Model Passports, SIDM00694)
Link: https://cellmodelpassports.sanger.ac.uk/passports/SIDM00694
